Organism: Homo sapiens
Source: Harmonizome dataset TISSUES Text-mining Tissue Protein Expression Evidence Scores
Set type: tissue
Association: protein-tissue associations from automated text-mining of biomedical literature
Measurement: association by text-mining

Genes (169):
OPCML, ZNF654, C3orf38, ARMCX1, VGLL3, LPAR2, BRCA1, SALL2, RHBDF2, NTM, TMEM97, TCEAL7, CGGBP1, TP53, ZNF217, UNC45A, TERT, DAB2, CADM2, XCL2, THOC1, EEF1A2, TFAP4, GATA6, GPR45,
KLF8, PLXNA3, DACT3, AMHR2, RBBP7, PIK3C2B, ANXA10, PLAU, SMAD4, LZTS1, CLDN3, DNAJC15, FSHR, PIK3R3, DAXX, PLAGL1, MUC16, CNTN4, TICAM2, PRCD, CHMP2B, APOBEC3B, ICAM4, CDH2, PGRMC1,
INSRR, RACGAP1, XAGE1B, SEMA3B, FKBP10, JUN, HRAS, MSLN, PGR, ADAM19, CD164, GATA4, CKAP5, CDH1, XCR1, PYCARD, MIR100, PIK3R2, AKT1, BRCA2, NOTCH3, CASR, DIRAS3, HNF1B, CLDN4,
XCL1, CNTN6, JPT1, KLK10, MMP2, SLC34A2, CTCFL, PTGS2, PROK1, NOTCH4, HTR1F, CLDN16, PIK3CA, SULF1, PEG3, PLXNA1, CCNE2, GNRH2, USP44, EPHA5, CDH6, TST, EPHB1, MNX1, AMER1,
GBE1, DSC2, ACVR1, SEBOX, TGFBR1, PRSS8, PTEN, GDF2, STAT3, PML, ROBO2, EPHA3, DDB1, POU1F1, SNCG, SEMA3F, HOXB7, WWOX, WFDC2, PIK3CB, CASP3, TNF, E2F3, H3-3A, H3-3B,
KLF6, IFNA21, ESR1, FANCD2, ERBB4, PTGS1, IGFBP4, ROBO1, MAGEA1, DSC3, IFNA17, CDK2, CCND1, KLK6, PTK2B, XIAP, ERBB2, CD151, CLEC3B, HOXA10, CRABP2, BIRC5, EMD, SCG5, RNPS1,
TGFB1, TGFBR2, KITLG, CIB1, CDKN2A, BIRC2, ALDH1A1, RNF138, CHL1, CDH11, FN1, MDM2, FGF7, MBTPS1, XPO1, FARP1, CCN2, EGFR, MYC

Set: ovarian surface epithelial cell
